Organism: Homo sapiens
Source: Gene Ontology annotations
Aspect: biological process
Evidence codes: IBA biological aspect of ancestor; IDA direct assay; IEA electronic annotation; IMP mutant phenotype; ISS sequence or structural similarity

Genes annotated directly (11):
- FLOT1 (flotillin 1): involved in, IEA
- AFDN (afadin, adherens junction formation factor): involved in, IBA; ISS PMID:23990464
- MMP24 (matrix metallopeptidase 24): involved in, ISS; IEA
- FER (FER tyrosine kinase): involved in, ISS; IEA
- CTNND1 (catenin delta 1): involved in, IMP PMID:14610055
- CDHR2 (cadherin related family member 2): involved in, IDA PMID:12117771; IBA
- CDH2 (cadherin 2): involved in, ISS; IBA; IEA
- CDH1 (cadherin 1): involved in, IDA PMID:18593713; IBA
- PLEKHA7 (pleckstrin homology domain containing A7): involved in, IBA; ISS PMID:23990464
- CTNNB1 (catenin beta 1): involved in, IMP PMID:18593713
- CDH5 (cadherin 5): involved in, IDA (occurs in endothelial cell of umbilical vein) PMID:26598555; IBA

Genes annotated directly: involved in, IBA (27):
- CDH24 (cadherin 24)
- CDH26 (cadherin 26)
- CDH6 (cadherin 6)
- CDH9 (cadherin 9)
- CDH20 (cadherin 20)
- FAT1 (FAT atypical cadherin 1)
- CDH19 (cadherin 19)
- CDH13 (cadherin 13)
- CELSR1 (cadherin EGF LAG seven-pass G-type receptor 1)
- CDH4 (cadherin 4)
- CDH8 (cadherin 8)
- FAT3 (FAT atypical cadherin 3)
- CDH10 (cadherin 10)
- CDH22 (cadherin 22)
- CDH15 (cadherin 15)
- CELSR3 (cadherin EGF LAG seven-pass G-type receptor 3)
- CDH12 (cadherin 12)
- DCHS2 (dachsous cadherin-related 2)
- CDH7 (cadherin 7)
- CDH3 (cadherin 3)
- CDH18 (cadherin 18)
- CDH11 (cadherin 11)
- CELSR2 (cadherin EGF LAG seven-pass G-type receptor 2)
- CDHR3 (cadherin related family member 3)
- CDH17 (cadherin 17)
- FAT2 (FAT atypical cadherin 2)
- FAT4 (FAT atypical cadherin 4)

GO term: cell-cell adhesion mediated by cadherin
The attachment of one cell to another cell via a cadherin, transmembrane proteins having repeating extracellular calcium ion binding domains.
Identifier: GO:0044331
Parent terms: is a cell-cell adhesion
